Ovary OVCAR-8/ADR BTO:0004189 24h P003850-1
Homo sapiens, Enrichr library ProteomicsDB 2020

Set type: proteins with high abundance in a cell line or tissue by mass spectrometry
Resource: https://www.proteomicsdb.org/

Genes (147):
- LSM1 (LSM1 homolog, mRNA degradation associated)
- PSMB4 (proteasome 20S subunit beta 4)
- NACA (nascent polypeptide associated complex subunit alpha)
- MANSC1 (MANSC domain containing 1)
- FLNC (filamin C)
- YWHAE (tyrosine 3-monooxygenase/tryptophan 5-monooxygenase activation protein epsilon)
- TRIO (trio Rho guanine nucleotide exchange factor)
- EVI5 (ecotropic viral integration site 5)
- DGKE (diacylglycerol kinase epsilon)
- NOCT (nocturnin)
- G3BP1 (G3BP stress granule assembly factor 1)
- BARD1 (BRCA1 associated RING domain 1)
- SYNCRIP (synaptotagmin binding cytoplasmic RNA interacting protein)
- SNX14 (sorting nexin 14)
- RBMS2 (RNA binding motif single stranded interacting protein 2)
- TUBB6 (tubulin beta 6 class V)
- APEX1 (apurinic/apyrimidinic endodeoxyribonuclease 1)
- TBX3 (T-box transcription factor 3)
- SNAPC1 (small nuclear RNA activating complex polypeptide 1)
- EAPP (E2F associated phosphoprotein)
- HMGA1 (high mobility group AT-hook 1)
- F2 (coagulation factor II, thrombin)
- SNRNP27 (small nuclear ribonucleoprotein U4/U6.U5 subunit 27)
- DEGS1 (delta 4-desaturase, sphingolipid 1)
- CAV2 (caveolin 2)
- PHGDH (phosphoglycerate dehydrogenase)
- ATF7 (activating transcription factor 7)
- POP5 (POP5 ribonuclease P/MRP subunit)
- RBM23 (RNA binding motif protein 23)
- DHX40 (DEAH-box helicase 40)
- NR2F2 (nuclear receptor subfamily 2 group F member 2)
- SNRNP35 (small nuclear ribonucleoprotein U11/U12 subunit 35)
- CLIC4 (CLIC family member 4)
- POSTN (periostin)
- ARF1 (ARF GTPase 1)
- CCND1 (cyclin D1)
- CEP89 (centrosomal protein 89)
- POLI (DNA polymerase iota)
- CRK (CRK proto-oncogene, adaptor protein)
- SREBF2 (sterol regulatory element binding transcription factor 2)
- PTS (6-pyruvoyltetrahydropterin synthase)
- SIK2 (salt inducible kinase 2)
- TRIM59 (tripartite motif containing 59)
- EEF1D (eukaryotic translation elongation factor 1 delta)
- SERPINC1 (serpin family C member 1)
- PLAC8 (placenta associated 8)
- CASZ1 (castor zinc finger 1)
- ZBTB2 (zinc finger and BTB domain containing 2)
- PABPC1 (poly(A) binding protein cytoplasmic 1)
- CD59 (CD59 molecule (CD59 blood group))
- NOSIP (nitric oxide synthase interacting protein)
- SMURF2 (SMAD specific E3 ubiquitin protein ligase 2)
- HSPA13 (heat shock protein family A (Hsp70) member 13)
- RCE1 (Ras converting CAAX endopeptidase 1)
- TNRC6C (trinucleotide repeat containing adaptor 6C)
- EIF2S1 (eukaryotic translation initiation factor 2 subunit alpha)
- NT5E (5'-nucleotidase ecto)
- HNRNPC (heterogeneous nuclear ribonucleoprotein C)
- TFPI2 (tissue factor pathway inhibitor 2)
- CBFA2T2 (CBFA2/RUNX1 partner transcriptional co-repressor 2)
- PLXNA2 (plexin A2)
- TXN (thioredoxin)
- INA (internexin neuronal intermediate filament protein alpha)
- GNA12 (G protein subunit alpha 12)
- SYNGR1 (synaptogyrin 1)
- CAND2 (cullin associated and neddylation dissociated 2 (putative))
- USP40 (ubiquitin specific peptidase 40)
- ARHGAP39 (Rho GTPase activating protein 39)
- TMUB2 (transmembrane and ubiquitin like domain containing 2)
- SAC3D1 (SAC3 domain containing 1)
- DIABLO (diablo IAP-binding mitochondrial protein)
- APOC3 (apolipoprotein C3)
- PLAUR (plasminogen activator, urokinase receptor)
- UCHL1 (ubiquitin C-terminal hydrolase L1)
- UAP1 (UDP-N-acetylglucosamine pyrophosphorylase 1)
- ETS1 (ETS proto-oncogene 1, transcription factor)
- ARF4 (ARF GTPase 4)
- RPS12 (ribosomal protein S12)
- AMOTL2 (angiomotin like 2)
- GTF2IRD1 (GTF2I repeat domain containing 1)
- RPL14 (ribosomal protein L14)
- MAP3K6 (mitogen-activated protein kinase kinase kinase 6)
- FABP5 (fatty acid binding protein 5)
- RGL2 (ral guanine nucleotide dissociation stimulator like 2)
- NUDC (nuclear distribution C, dynein complex regulator)
- MPP2 (MAGUK p55 scaffold protein 2)
- FCER1G (Fc epsilon receptor Ig)
- NHERF2 (NHERF family PDZ scaffold protein 2)
- KDM6A (lysine demethylase 6A)
- EIF4A1 (eukaryotic translation initiation factor 4A1)
- TPCN1 (two pore segment channel 1)
- TTC21B (tetratricopeptide repeat domain 21B)
- HNRNPF (heterogeneous nuclear ribonucleoprotein F)
- HBA2 (hemoglobin subunit alpha 2)
- LMTK2 (lemur tail kinase 2)
- APOB (apolipoprotein B)
- NDEL1 (nudE neurodevelopment protein 1 like 1)
- CAP2 (cyclase associated actin cytoskeleton regulatory protein 2)
- RPL17 (ribosomal protein L17)
- CROCC (ciliary rootlet coiled-coil, rootletin)
- CHORDC1 (cysteine and histidine rich domain containing 1)
- EPC1 (enhancer of polycomb 1)
- UGCG (UDP-glucose ceramide glucosyltransferase)
- SENP6 (SUMO specific peptidase 6)
- FHL2 (four and a half LIM domains 2)
- PDSS1 (decaprenyl diphosphate synthase subunit 1)
- LYST (lysosomal trafficking regulator)
- ACTN1 (actinin alpha 1)
- TUBA1C (tubulin alpha 1c)
- RRM2 (ribonucleotide reductase regulatory subunit M2)
- SMTN (smoothelin)
- IMPDH2 (inosine monophosphate dehydrogenase 2)
- CDK1 (cyclin dependent kinase 1)
- SYDE1 (synapse defective Rho GTPase activating protein 1)
- PHF21A (PHD finger protein 21A)
- LATS1 (large tumor suppressor kinase 1)
- PLCB4 (phospholipase C beta 4)
- RPL38 (ribosomal protein L38)
- TNRC18 (trinucleotide repeat containing 18)
- PRPF19 (pre-mRNA processing factor 19)
- IPO5 (importin 5)
- DFFA (DNA fragmentation factor subunit alpha)
- MYO1C (myosin IC)
- NUTF2 (nuclear transport factor 2)
- BCOR (BCL6 corepressor)
- TRERF1 (transcriptional regulating factor 1)
- EPHA2 (EPH receptor A2)
- TUBB8 (tubulin beta 8 class VIII)
- RPL26L1 (ribosomal protein L26 like 1)
- SERPINB2 (serpin family B member 2)
- RRN3 (RNA polymerase I transcription factor RRN3)
- SARS1 (seryl-tRNA synthetase 1)
- SNX24 (sorting nexin 24)
- ADAT1 (adenosine deaminase tRNA specific 1)
- REST (RE1 silencing transcription factor)
- LARP6 (La ribonucleoprotein 6, translational regulator)
- MARS1 (methionyl-tRNA synthetase 1)
- FAAP100 (FA core complex associated protein 100)
- SNRPD3 (small nuclear ribonucleoprotein D3 polypeptide)
- TPT1 (tumor protein, translationally-controlled 1)
- RXRB (retinoid X receptor beta)
- SFR1 (SWI5 dependent homologous recombination repair protein 1)
- PHF12 (PHD finger protein 12)
- SDC2 (syndecan 2)
- ASB6 (ankyrin repeat and SOCS box containing 6)
- ANXA5 (annexin A5)
- ITGB8 (integrin subunit beta 8)
